# ATP5D

Organism: Homo sapiens
Source: Enrichr library huMAP
Set type: proteins that physically interact with the named protein or belong to its complex
Resource: http://proteincomplexes.org/

Genes (9):
- ATP5F1C (ATP synthase F1 subunit gamma)
- SLC25A4 (solute carrier family 25 member 4)
- ATP5F1E (ATP synthase F1 subunit epsilon)
- ATP5PB (ATP synthase peripheral stalk-membrane subunit b)
- ATP5PF (ATP synthase peripheral stalk subunit F6)
- ACKR3 (atypical chemokine receptor 3)
- ATP5PO (ATP synthase peripheral stalk subunit OSCP)
- ATP5F1A (ATP synthase F1 subunit alpha)
- ATP5PD (ATP synthase peripheral stalk subunit d)
